# GDF11

Organism: Homo sapiens
Source: Enrichr library BioPlex 2017
Set type: proteins that physically interact with the named protein or belong to its complex
Resource: http://bioplex.hms.harvard.edu/

Genes (12):
SIAE, LIPH, BMP7, CRIPTO, APP, DKK3, PCDHGA5, TMEM25, PRSS2, SCGB2A2, LYPD4, CRP
